Lkb1-strad-mo25 serine/threonine protein kinase complex (LKB1C)
Drosophila melanogaster, FlyBase gene groups

Identifier: FBgg0001919

Members (3):
- Mo25 (Mo25)
- Stlk (Ste20-like kinase)
- Lkb1 (Lkb1 kinase)
